Relations of Homo sapiens EXOC3L4 in curated interaction databases, through Pathway Commons

EXOC3L4 interacts with ECT2 (BioGRID) [PMID 31586073]; KIF23 (BioGRID) [PMID 31586073]; PRNP (BioGRID) [PMID 36543142]; RNF123 (BioGRID) [PMID 29676528].